Organism: Homo sapiens
Source: Enrichr library ChEA 2022 (part 2 of 2)
Set type: target genes near binding peaks of a transcription factor in ChIP experiments
Resource: https://maayanlab.cloud/chea3/

Genes, continued:
N4BP1, N4BP2L2, NAA30, NAA35, NAA38, NAA50, NAA60, NAALADL2, NABP1, NACA, NADK, NADK2, NADSYN1, NAGK, NAGLU, NAMPT, NANS, NAPA, NAPEPLD, NAPG, NAT1, NAT10, NAT9, NAV1, NAXD,
NBEA, NBN, NBPF10, NBPF12, NBPF15, NBR1, NCAM2, NCAPG2, NCAPH2, NCBP2AS2, NCEH1, NCKAP1, NCKAP5, NCOA5, NCOA7, NCOR2, NDE1, NDFIP1, NDRG1, NDST2, NDUFA11, NDUFA5, NDUFAB1, NDUFAF3, NDUFC1,
NDUFC2-KCTD14, NDUFV2, NEDD4, NEDD4L, NEDD9, NEK10, NEK2, NEK3, NEK4, NEK7, NEK8, NEMF, NEMP2, NET1, NEURL4, NF1, NFATC4, NFE2L2, NFE2L3, NFIA, NFIB, NFIL3, NFKBIA, NFKBIZ, NFX1,
NFXL1, NHSL1, NHSL3, NIBAN1, NIBAN2, NIPA2, NIPSNAP2, NKIRAS1, NKTR, NME6, NME7, NNMT, NOC2L, NOCT, NOD1, NOL3, NOL7, NOP14, NOS3, NOSTRIN, NOTCH2NLA, NPAS2, NPAS3, NPC2, NPHP1,
NPLOC4, NPM1, NPNT, NPRL2, NPY5R, NR1D1, NR1D2, NR2F2, NR4A1, NR4A3, NRDC, NRDE2, NRF1, NRIP1, NRL, NRM, NSFL1C, NSUN4, NT5C3A, NUBP1, NUBPL, NUCKS1, NUDCD1, NUDCD2, NUDCD3,
NUDT16, NUDT18, NUDT2, NUDT3, NUDT9, NUF2, NUMA1, NUP133, NUP153, NUP155, NUP160, NUP205, NUP42, NUP43, NUP58, NUP62, NUP85, NUP88, NUPR1, NUTF2, NWD1, NXPE1, NXPE3, NXT2, OARD1,
OAT, OCEL1, OCIAD1, OCLN, ODC1, OGA, OGDH, OGG1, OPA1, OPHN1, OR4M2, ORAI1, ORC2, ORC4, ORC5, ORMDL1, OSBP2, OSBPL1A, OSBPL2, OSBPL5, OSBPL6, OSBPL8, OSMR, OSR2, OSTC,
OSTF1, OTOR, OTUB1, OTUD1, OTUD6B, OTUD7B, OTULINL, OVOL2, OXA1L, OXR1, OXSM, OXSR1, P3H2, P4HA1, P4HB, PA2G4, PABPC1, PABPN1, PACC1, PACRG, PAG1, PAGR1, PAICS, PAIP2B, PAK1,
PALB2, PALMD, PAN2, PAN3, PANK3, PAPLN, PAPOLA, PAQR3, PARK7, PARN, PARP16, PARP2, PARP4, PATL1, PAX6, PAXBP1, PBOV1, PBRM1, PCBD1, PCCA, PCDH18, PCDHGA5, PCF11, PCGF1, PCLO,
PCM1, PCMT1, PCMTD1, PCNA, PCNP, PCNT, PCNX4, PCSK4, PCSK5, PCTP, PDCD2, PDCD4, PDCD5, PDCD6IP, PDCL, PDCL3, PDE11A, PDE12, PDE4B, PDE4D, PDE4DIP, PDE7A, PDE8A, PDF, PDGFB,
PDGFRA, PDGFRB, PDHB, PDIA4, PDIA5, PDIK1L, PDK4, PDLIM1, PDP1, PDRG1, PDSS1, PDXDC1, PDZRN3, PDZRN4, PEBP4, PEG10, PELI2, PER1, PER2, PERP, PES1, PET117, PEX1, PEX16, PEX2,
PEX5, PFAS, PFDN1, PFDN4, PFKFB2, PFKFB4, PFKP, PFN1, PGAM1, PGAP1, PGC, PGLS, PGLYRP2, PGM3, PGRMC2, PHACTR2, PHACTR4, PHAX, PHC3, PHF1, PHF10, PHF12, PHF14, PHF20L1, PHF21A,
PHF3, PHF8, PHGR1, PHKB, PI4K2A, PI4K2B, PI4KA, PIAS1, PIAS4, PICALM, PIGA, PIGB, PIGP, PIGT, PIK3AP1, PIK3C2A, PIK3C2G, PIK3CA, PIK3IP1, PIK3R3, PIKFYVE, PIM1, PIM2, PIM3, PINX1,
PIP, PIP4K2B, PIP4P1, PIP4P2, PISD, PITPNB, PIWIL2, PIWIL4, PKD2, PKIB, PKM, PKMYT1, PKN2, PKNOX1, PKP1, PKP2, PLA2G12A, PLA2G4B, PLA2G4E, PLA2G6, PLAAT4, PLAG1, PLCB4, PLD1, PLD6,
PLEC, PLEKHA3, PLEKHA8, PLEKHB2, PLEKHF2, PLEKHG6, PLEKHH3, PLEKHJ1, PLEKHM3, PLEKHS1, PLK2, PLOD2, PLPP1, PLPP5, PLPPR1, PLS1, PLSCR1, PLSCR2, PLSCR4, PLXDC1, PLXNB1, PMEPA1, PML, PNISR, PNKD,
PNMT, PNPLA7, PNPLA8, PNPO, PNRC1, PNRC2, POC1A, POC1B-GALNT4, PODXL, POFUT1, POFUT3, POGK, POGLUT3, POLA1, POLA2, POLE4, POLG, POLG2, POLH, POLM, POLR1A, POLR1B, POLR1D, POLR2B, POLR2J2,
POLR2M, POLR3B, POLR3C, POLR3E, POM121, POM121C, POMK, PON1, POP1, POP4, POP7, POT1, POU2F1, PPA1, PPARG, PPARGC1B, PPEF1, PPFIA3, PPFIBP2, PPHLN1, PPIA, PPIG, PPIL2, PPIL3, PPIL4,
PPL, PPM1A, PPM1G, PPM1H, PPM1K, PPM1L, PPOX, PPP1CB, PPP1R11, PPP1R12A, PPP1R12B, PPP1R12C, PPP1R15B, PPP1R1B, PPP1R21, PPP1R35, PPP1R36, PPP1R37, PPP1R3D, PPP1R3E, PPP1R7, PPP1R9A, PPP2CA, PPP2R1B, PPP2R3A,
PPP2R3B, PPP2R3C, PPP2R5B, PPP2R5C, PPP2R5E, PPP3CB, PPP3R1, PPP4R3A, PPP4R3B, PPP6R1, PPTC7, PRAG1, PRDM1, PRDM10, PRDX1, PRICKLE1, PRKAA1, PRKAB2, PRKACB, PRKAR1A, PRKAR2A, PRKAR2B, PRKCD, PRKCE, PRKCH,
PRKCI, PRKDC, PRMT2, PRMT7, PRMT9, PRPF39, PRPSAP1, PRR15L, PRR18, PRR4, PRRC2A, PRRC2C, PRRG4, PRSS23, PRSS27, PRSS53, PRXL2A, PRXL2C, PSAP, PSCA, PSIP1, PSMA1, PSMA2, PSMA4, PSMA7,
PSMB2, PSMB6, PSMC2, PSMD1, PSMD2, PSMD3, PSMD7, PSMD9, PSME3, PSME4, PSPH, PTBP1, PTBP3, PTCH1, PTDSS1, PTGER4, PTGES3L, PTH2R, PTHLH, PTK2B, PTK6, PTMA, PTP4A1, PTPA, PTPN11,
PTPN12, PTPN2, PTPN21, PTPN23, PTPN4, PTPRF, PTPRK, PTPRO, PTPRR, PTRH2, PTRHD1, PTTG1IP, PUDP, PUM1, PUM2, PUM3, PURB, PUS10, PUS7, PWP1, PXT1, PYGL, PYM1, PYROXD1, QRICH1,
QSOX1, R3HDM2, RAB10, RAB11A, RAB11FIP1, RAB17, RAB18, RAB19, RAB23, RAB26, RAB27B, RAB29, RAB2A, RAB2B, RAB30, RAB32, RAB33B, RAB3GAP1, RAB3GAP2, RAB3IP, RAB43, RAB5B, RAB6B, RAB7A, RABEP2,
RABEPK, RABGAP1, RABGAP1L, RABGEF1, RABIF, RABL3, RAD1, RAD18, RAD50, RAD51, RAD51AP1, RAD51C, RAD52, RAD9A, RAD9B, RAF1, RALA, RALBP1, RAMAC, RANBP2, RANBP3L, RANBP9, RAP1B, RAP2A, RAP2B,
RAPGEF4, RAPGEF6, RARA, RARG, RASAL2, RASEF, RASGEF1B, RASSF1, RASSF3, RASSF6, RASSF9, RAVER1, RB1CC1, RBBP5, RBBP6, RBBP8NL, RBFOX2, RBL2, RBM12B, RBM25, RBM33, RBM47, RBM5, RBM6, RBM7,
RBPJ, RBPMS, RBX1, RCAN1, RCBTB1, RCBTB2, RCOR1, RCOR3, RDH11, RDH12, RDH16, RECQL5, REEP4, REP15, REPS1, REPS2, RESF1, REST, RETREG3, RETSAT, REV1, REV3L, REXO2, REXO5, RFC1,
RFC2, RFC4, RFESD, RFK, RFX1, RFX3, RFX5, RGL1, RGL2, RGS1, RGS14, RGS3, RHBDD1, RHBDD2, RHEBL1, RHOA, RHOBTB2, RHOBTB3, RHOT1, RIC1, RIC8A, RIC8B, RILP, RIMS1, RIOK1,
RIOX2, RIPK4, RMI2, RMND1, RNASE12, RNASEH2B, RNASET2, RNF10, RNF111, RNF122, RNF123, RNF13, RNF130, RNF139, RNF14, RNF144B, RNF145, RNF168, RNF19A, RNF213, RNF220, RNF224, RNF24, RNF32, RNF38,
RNF43, RNF44, RNH1, RNPS1, ROBO1, ROCK1, ROCK2, RORC, RPAP3, RPIA, RPL13, RPL14, RPL19, RPL21, RPL22L1, RPL23, RPL23A, RPL24, RPL3, RPL30, RPL32, RPL36AL, RPL41, RPL7, RPL7L1,
RPLP1, RPLP2, RPN1, RPP30, RPP38, RPRD1B, RPRD2, RPS10-NUDT3, RPS12, RPS19, RPS26, RPS29, RPS3A, RPS6KA1, RPS6KA5, RPS6KB2, RPS6KC1, RPS9, RRAGC, RRAGD, RREB1, RRM2B, RRP15, RRP7A, RSAD1,
RSBN1, RSBN1L, RSL1D1, RSL24D1, RSPH14, RSPH3, RSRC1, RSRC2, RSRP1, RTCB, RTKN, RTN3, RTTN, RUFY1, RUFY3, RUNX1, RYBP, RYK, S100A10, S100P, SAC3D1, SACK1A, SACM1L, SAE1, SAFB,
SAMD13, SAMD8, SAMHD1, SAP18, SAV1, SAXO2, SAYSD1, SBDS, SBF2, SC5D, SCAF1, SCAF11, SCAF8, SCAMP4, SCAPER, SCARB2, SCGB1D2, SCGB2A1, SCGB2B2, SCIN, SCML1, SCNN1A, SCOC, SCRIB, SCRN1,
SCRN2, SCYL2, SDAD1, SDCBP, SDCCAG8, SDE2, SDHAF2, SDHAF3, SDR39U1, SEC14L1, SEC14L2, SEC22A, SEC22C, SEC23A, SEC23IP, SEC24A, SEC24D, SEC61A1, SEC61G, SEC63, SECISBP2, SEL1L2, SELENBP1, SELENOI, SELENOO,
SELENOP, SEM1, SEMA3C, SEMA3E, SEMA3F, SEMA4A, SEMA4B, SENP1, SENP2, SENP5, SENP8, SEPHS2, SEPTIN11, SEPTIN9, SERINC3, SERINC4, SERINC5, SERP1, SERPINA1, SERPINB6, SERTAD3, SESN3, SETD1A, SETD2, SETD4,
SETD7, SETDB1, SETMAR, SF3B1, SF3B5, SF3B6, SFI1, SFR1, SFSWAP, SFTPA2, SFXN2, SGK1, SGK3, SGMS1, SGMS2, SGO1, SGPP1, SH2D4A, SH3BGRL2, SH3BP4, SH3D19, SH3TC1, SH3YL1, SHC2, SHISA5,
SHLD2, SHPRH, SHROOM1, SHROOM2, SHROOM3, SHTN1, SIAH1, SIAH2, SIDT1, SIK1, SIK3, SIKE1, SIL1, SIM2, SIN3A, SIN3B, SINHCAF, SIRAL1, SIRAL2, SIRT1, SIRT4, SIRT5, SIX4, SIX5, SKA2,
SKA3, SKAP2, SKIL, SLAIN2, SLBP, SLC11A2, SLC13A1, SLC13A3, SLC15A2, SLC16A3, SLC16A6, SLC16A7, SLC17A5, SLC19A2, SLC20A1, SLC20A2, SLC22A10, SLC22A23, SLC22A4, SLC25A10, SLC25A12, SLC25A13, SLC25A16, SLC25A19, SLC25A20,
SLC25A25, SLC25A26, SLC25A28, SLC25A29, SLC25A3, SLC25A32, SLC25A36, SLC25A37, SLC25A38, SLC25A39, SLC25A45, SLC25A51, SLC25A6, SLC26A1, SLC26A6, SLC2A11, SLC2A12, SLC2A5, SLC30A4, SLC33A1, SLC33A2, SLC35A5, SLC35B1, SLC35B4, SLC35D4,
SLC35E3, SLC35F5, SLC37A3, SLC38A10, SLC38A11, SLC38A2, SLC38A6, SLC38A7, SLC39A1, SLC39A10, SLC3A1, SLC3A2, SLC40A1, SLC43A1, SLC43A3, SLC44A1, SLC44A2, SLC44A4, SLC45A3, SLC49A3, SLC49A4, SLC4A7, SLC50A1, SLC52A3, SLC5A1,
SLC60A2, SLC66A1, SLC67A1, SLC6A11, SLC6A6, SLC7A11, SLC7A2, SLC7A8, SLC9A1, SLC9A2, SLC9B1, SLCO1A2, SLITRK6, SLK, SLMAP, SLTM, SLX4, SMAD1, SMAD4, SMAD5, SMAD6, SMAP1, SMARCA2, SMARCA5, SMARCAD1,
SMARCB1, SMARCC1, SMARCD2, SMARCE1, SMC2, SMCR8, SMG1, SMG5, SMG6, SMG7, SMG9, SMIM14, SMIM15, SMIM19, SMIM26, SMIM29, SMIM31, SMOX, SMYD2, SNAP23, SNAPC1, SNAPC5, SNAPIN, SND1, SNRK,
SNRNP70, SNRPA1, SNRPB, SNRPB2, SNRPC, SNRPD3, SNRPF, SNRPN, SNTB2, SNUPN, SNX10, SNX14, SNX3, SNX4, SNX5, SNX6, SOAT1, SOCS2, SOCS3, SOCS5, SOD2, SOD3, SORBS3, SORL1, SORT1,
SOS1, SOS2, SOWAHB, SOX2, SOX4, SOX9, SP110, SP3, SP6, SPA17, SPAST, SPATA20, SPATA24, SPCS1, SPDEF, SPDYA, SPECC1, SPECC1L, SPEF2, SPEN, SPG21, SPG7, SPIN4, SPINK8, SPIRE2,
SPNS1, SPOP, SPOPL, SPPL2A, SPRED1, SPRED2, SPRY1, SPRY4, SPRYD7, SPSB2, SPTLC2, SPTLC3, SPTY2D1, SQOR, SQSTM1, SRARP, SRCAP, SREBF2, SREK1, SREK1IP1, SRF, SRI, SRP54, SRPK1, SRPK2,
SRRM1, SRRM2, SRRT, SRSF1, SRSF3, SRSF6, SRSF7, SRSF9, SS18, SSBP2, SSC4D, SSH2, SSH3, SSR1, SSR3, ST13, ST3GAL1, ST6GALNAC1, ST7, STAG1, STAM, STAM2, STARD13, STARD3NL, STAT1,
STAT2, STAT3, STAT6, STAU1, STAU2, STEAP1, STEAP2, STEAP4, STIM2, STK11IP, STK25, STK3, STK32C, STK35, STK39, STMP1, STON2, STRADA, STRADB, STRN, STT3A, STT3B, STX19, STX3, STX7,
STXBP5, STXBP6, STYK1, STYX, SUB1, SUCO, SUGT1, SULT1C2, SULT1C4, SULT2B1, SUMF2, SUN2, SUPT3H, SUPT4H1, SUPT7L, SUPV3L1, SURF4, SUSD6, SUZ12, SVBP, SYBU, SYCE2, SYCP2L, SYNCRIP, SYNJ2,
SYNJ2BP-COX16, SYNRG, SYPL1, SYT17, SYT7, SYTL2, SYTL5, SYVN1, SZRD1, TAB1, TAB2, TAB3, TACC2, TACSTD2, TADA1, TAF10, TAF11, TAF1A, TAF1B, TAF4B, TAF8, TAF9, TAFA2, TAGAP, TANC1,
TAP1, TARP, TARS1, TASOR, TASOR2, TATDN1, TAX1BP1, TAX1BP3, TBC1D12, TBC1D15, TBC1D17, TBC1D23, TBC1D3, TBC1D31, TBC1D5, TBCA, TBCB, TBCCD1, TBCE, TBK1, TBL1X, TBL1XR1, TBP, TBPL1, TBX15,
TBX3, TBXAS1, TC2N, TCAIM, TCEANC, TCF12, TCF4, TCF7L2, TCIM, TCP1, TCP11L2, TCTN1, TDP1, TDRD1, TDRD3, TEAD1, TEAD3, TECR, TEDC1, TEF, TELO2, TES, TET2, TEX264, TEX30,
TFAP2A, TFAP2C, TFAP4, TFB1M, TFDP2, TFF1, TFF3, TFG, TFPT, TFRC, TG, TGFBR2, TGIF1, TGS1, THAP1, THAP12, THAP4, THAP8, THBS1, THG1L, THOP1, THPO, THRAP3, THRB, THRSP,
THTPA, THUMPD1, THUMPD3, THYN1, TIAL1, TIE1, TIGAR, TIGD4, TIMM13, TIMM21, TIMM9, TIPARP, TJP1, TJP2, TK2, TLCD1, TLE1, TLE3, TLE4, TLE6, TLL1, TLR4, TLR5, TM2D1, TM2D3,
TM4SF1, TM4SF4, TM9SF2, TMC1, TMC6, TMCC1, TMCC3, TMCO1, TMED1, TMED10, TMED4, TMEM106B, TMEM106C, TMEM108, TMEM11, TMEM115, TMEM126B, TMEM128, TMEM129, TMEM131L, TMEM135, TMEM138, TMEM140, TMEM141, TMEM144,
TMEM14A, TMEM14C, TMEM168, TMEM170B, TMEM18, TMEM181, TMEM184A, TMEM204, TMEM209, TMEM212, TMEM223, TMEM237, TMEM244, TMEM248, TMEM250, TMEM260, TMEM39A, TMEM41B, TMEM63A, TMEM65, TMEM67, TMEM87A, TMEM87B, TMEM9, TMEM91,
TMEM9B, TMF1, TMIGD1, TMPRSS11F, TMPRSS2, TMPRSS3, TMSB10, TMT1A, TMTC2, TMTC3, TMTC4, TMX1, TMX4, TNFAIP1, TNFRSF19, TNFRSF1A, TNFSF10, TNFSF15, TNFSF4, TNK2, TNKS2, TNPO1, TNPO2, TNPO3, TNRC18,
TNRC6B, TNS2, TOB1, TOB2, TOGARAM1, TOLLIP, TOM1L1, TOM1L2, TOMM20, TOMM40, TOMM7, TOP2B, TOR1AIP1, TOR3A, TOX4, TP53I3, TP53INP1, TP53RK, TPCN1, TPD52, TPD52L1, TPK1, TPM1, TPRA1, TPRG1,
TPRG1L, TPT1, TRA2A, TRA2B, TRAF3IP2, TRAF4, TRAK1, TRAM1, TRANK1, TRAPPC2B, TRAPPC8, TRAPPC9, TRERF1, TREX1, TRIB1, TRIL, TRIM2, TRIM22, TRIM23, TRIM24, TRIM27, TRIM3, TRIM33, TRIM37, TRIM38,
TRIM41, TRIM44, TRIM5, TRIM56, TRIM59, TRIM69, TRIP11, TRIP12, TRIQK, TRIR, TRIT1, TRMO, TRMT1, TRMT10A, TRMT2A, TRMT44, TRMT61A, TRMT61B, TRNT1, TRPM1, TRPM4, TRPS1, TRPV6, TRRAP, TRUB1,
TSACC, TSC22D2, TSC22D3, TSC22D4, TSEN15, TSEN2, TSG101, TSGA10, TSKU, TSLIG3A, TSN, TSNARE1, TSPAN12, TSPAN13, TSPAN14, TSPAN33, TSPAN4, TSPAN8, TSR3, TTC14, TTC21A, TTC21B, TTC23L, TTC32, TTC39A,
TTC39C, TTC7A, TTC8, TTI2, TTK, TTLL1, TTLL12, TTPAL, TUBA1B, TUBB, TUBB2A, TUBD1, TUBGCP3, TUFT1, TULP3, TUSC1, TXN2, TXNDC11, TXNDC17, TXNDC9, TXNIP, TXNL4A, TXNRD1, TXNRD2, TYMP,
TYSND1, TYW5, U2AF1, U2AF2, UAP1, UBA5, UBALD1, UBALD2, UBAP2, UBC, UBE2D3, UBE2D4, UBE2E2, UBE2H, UBE2L3, UBE2Q1, UBE2R2, UBE2V1, UBE3A, UBE3B, UBE3C, UBE4A, UBE4B, UBL3, UBQLN1,
UBR2, UBR4, UBR5, UBXN1, UBXN2A, UBXN2B, UBXN7, UCHL5, UEVLD, UFD1, UFSP1, UGDH, UGGT2, UGP2, UGT2B10, UGT2B11, UGT2B15, UGT2B17, UGT2B28, UGT2B7, UIMC1, ULBP1, ULK4, UMODL1, UMPS,
UNC13D, UNC50, UNC5A, UNK, UPF2, UPP1, UQCC2, UQCRB, UQCRC1, UQCRC2, UQCRFS1, URGCP, USF3, USO1, USP1, USP16, USP18, USP22, USP25, USP3, USP32, USP35, USP36, USP38, USP39,
USP4, USP40, USP42, USP45, USP46, USP47, USP48, USP49, USP53, USP54, USP8, USP9X, UST, UTP18, UTP25, UTP3, UTRN, UTY, VAPA, VARS2, VAV3, VCL, VCPKMT, VDAC2, VDAC3,
VEZT, VGLL4, VILL, VIPAS39, VIPR1, VIRMA, VMA12, VNN1, VNN2, VOPP1, VPS13B, VPS13C, VPS18, VPS26B, VPS26C, VPS28, VPS33B, VPS36, VPS37C, VPS50, VPS51, VPS54, VRK1, VTA1, VWA2,
VWA3A, WAPL, WARS2, WASF1, WASF3, WASHC3, WASHC5, WASL, WBP1L, WBP2, WBP4, WDFY2, WDPCP, WDR12, WDR13, WDR19, WDR25, WDR27, WDR35, WDR43, WDR44, WDR45B, WDR48, WDR5B, WDR6,
WDR64, WDR74, WDR75, WDR82, WDR89, WDR93, WEE1, WIPF2, WIPI1, WIPI2, WNT5B, WTAP, WWC2, WWOX, WWP1, WWP2, WWTR1, XPO1, XPO6, XPO7, XPOT, XRCC6, XRN2, XRRA1, XXYLT1,
XYLT2, YAE1, YAF2, YAP1, YARS2, YIPF3, YIPF4, YIPF5, YIPF6, YLPM1, YPEL2, YPEL5, YTHDC1, YTHDF1, YWHAH, YWHAZ, YY1AP1, ZBED11, ZBED8, ZBTB10, ZBTB12, ZBTB14, ZBTB16, ZBTB2, ZBTB20,
ZBTB21, ZBTB22, ZBTB25, ZBTB3, ZBTB37, ZBTB38, ZBTB42, ZBTB5, ZC2HC1A, ZC2HC1C, ZC3H12A, ZC3H12C, ZC3H14, ZC3H15, ZC3H18, ZC3H3, ZC3H6, ZC3H7A, ZC3H8, ZC3HAV1, ZC4H2, ZCCHC24, ZCCHC3, ZCWPW2, ZDHHC17,
ZDHHC2, ZDHHC23, ZFAND1, ZFAND5, ZFAND6, ZFAT, ZFC3H1, ZFHX2, ZFHX3, ZFHX4, ZFP36, ZFP36L1, ZFP62, ZFP82, ZFP91, ZFYVE1, ZFYVE16, ZFYVE21, ZFYVE26, ZG16B, ZHX1, ZIC2, ZKSCAN1, ZKSCAN2, ZKSCAN5,
ZMAT2, ZMAT3, ZMIZ1, ZMIZ2, ZMYM5, ZMYM6, ZMYND8, ZNF12, ZNF132, ZNF133, ZNF135, ZNF140, ZNF141, ZNF143, ZNF148, ZNF16, ZNF165, ZNF180, ZNF181, ZNF184, ZNF195, ZNF217, ZNF219, ZNF223, ZNF226,
ZNF232, ZNF24, ZNF248, ZNF250, ZNF253, ZNF254, ZNF256, ZNF26, ZNF263, ZNF274, ZNF277, ZNF281, ZNF282, ZNF292, ZNF30, ZNF300, ZNF331, ZNF335, ZNF33B, ZNF341, ZNF350, ZNF354A, ZNF354C, ZNF395, ZNF410,
ZNF414, ZNF420, ZNF428, ZNF43, ZNF442, ZNF445, ZNF460, ZNF473, ZNF484, ZNF503, ZNF507, ZNF510, ZNF511, ZNF513, ZNF518A, ZNF527, ZNF565, ZNF575, ZNF581, ZNF583, ZNF585B, ZNF587B, ZNF614, ZNF620, ZNF624,
ZNF627, ZNF639, ZNF644, ZNF652, ZNF668, ZNF669, ZNF672, ZNF678, ZNF680, ZNF682, ZNF700, ZNF706, ZNF709, ZNF713, ZNF717, ZNF721, ZNF737, ZNF74, ZNF76, ZNF761, ZNF763, ZNF768, ZNF770, ZNF782, ZNF787,
ZNF79, ZNF790, ZNF793, ZNF799, ZNF8, ZNF808, ZNF83, ZNF839, ZNF84, ZNF844, ZNF860, ZNFX1, ZNHIT3, ZNHIT6, ZNRF1, ZNRF2, ZNRF3, ZP1, ZSCAN18, ZSCAN30, ZSCAN31, ZSCAN9, ZSWIM8, ZWILCH, ZXDC

Gene set: FOXA1 33576154 ChIP-Seq Human Lung ProstateCancer
Study: PMID:33576154
